Disease: dilated cardiomyopathy 2E
Species: Homo sapiens
Database: Alliance of Genome Resources disease annotations
Description: A dilated cardiomyopathy that is characterized by neonatal or early childhood onset of dilated cardiomyopathy, with rapid progression to cardiac failure and death unless patients undergo cardiac transplantation and that has material basis in homozygous or compound heterozygous mutation in the JPH2 gene on chromosome 20q13.
Identifier: DOID:0081161
Synonyms: CMD2E
Parent terms: is a autosomal recessive disease; is a dilated cardiomyopathy
Evidence codes: IAGP association of genotype and phenotype

Associated genes (1):
- JPH2 (junctophilin 2): implicated, IAGP
